# SCRT1 (scratch family transcriptional repressor 1) (part 3 of 3)

Organism: Homo sapiens
Source: GTRD 20.06
Method: at least one ChIP-seq meta-cluster of the factor in the promoter, -1000 to +100 bp from the transcription start site

Bound genes, continued:
MTBP MTCH1 MTCL1 MTCO1P18 MTCO1P20 MTCO2P20 MTCO3P12 MTCO3P20 MTCO3P29 MTCO3P40 MTCYBP34 MTF2 MTFR1 MTFR1L MTHFD1 MTHFD2L MTHFR MTIF2 MTIF2P1 MTIF3 MTMR1 MTMR14 MTMR2 MTMR3 MTMR4
MTMR7 MTMR9 MTNAP1 MTND5P11 MTOR MTPAP MTPN MTR MTRES1 MTREX MTRF1L MTURN MTUS1 MUC15 MUC17 MUC21 MUC6 MUCL1 MVB12A MVB12B MVP MX1 MX2 MXD1 MXRA7
MXRA8 MYBPC1 MYCL MYCL-AS1 MYDGF MYEF2 MYH11 MYH9 MYL11 MYL12-AS1 MYL12A MYL12B MYL4 MYLK MYNN MYO15A MYO15B MYO18A MYO1A MYO1B-AS1 MYO1C MYO1D MYO1F MYO1G MYO3A
MYO5B MYO5C MYO9A MYOCD MYOM2 MYOM3 MYSM1 MYT1L MZF1 MZT2A MZT2B N4BP1 N4BP2L2 NAA20 NAA25 NAA30 NAA35 NAA60 NAALADL2 NAB1 NACA NADK NADSYN1 NAF1 NAGK
NAGLU NALCN NANS NAPA NAPSA NARF NARF-AS2 NASP NAT1 NAV2-AS4 NAV3 NAXEP1 NBEAL2 NBPF1 NBPF3 NBPF9 NCAM1 NCAPD2 NCAPD3 NCAPG2 NCDN NCEH1 NCK1 NCKAP5-AS2 NCKAP5L
NCLN NCOA1 NCOA4 NCOR1 NCOR2 NCR1 NCS1 NDC1 NDE1 NDEL1 NDRG1 NDRG2 NDRG4 NDST4 NDUFA11 NDUFA3P2 NDUFA6 NDUFA6-DT NDUFA9 NDUFAF1 NDUFB1 NDUFB3 NDUFB8 NDUFB9 NDUFC1
NDUFC2 NDUFC2-KCTD14 NDUFS2 NDUFS3 NDUFS7 NECAB3 NEDD4 NEDD4L NEDD8 NEDD8-MDP1 NEFL NEK2 NEK2-DT NEK3 NEK5 NEK6 NEK9 NELFCD NEU1 NEURL1 NEXN NFAT5 NFATC2 NFATC4 NFE2
NFE2L2 NFE2L3 NFIC NFIL3 NFIX NFKB2 NFKBIB NFKBIL1 NFS1 NFU1 NGFR NHEJ1 NHERF1 NHERF2 NHERF4 NHLRC3 NHS NHSL1 NHSL2 NIBAN1 NIF3L1 NIM1K NIN NINJ1 NINL
NIPAL2 NIPAL3 NIPSNAP1 NIPSNAP3B NISCH NKAIN1 NKAIN2 NKAP NKAPD1 NKD2 NKIRAS2 NKX2-3 NLGN1 NLRC5 NLRP1 NLRP5 NLRX1 NME1 NME1-NME2 NME4 NME5 NMNAT1 NMNAT3 NMRAL2P NOL12
NOL4 NOL9 NOLC1 NONO NOP2 NOP56 NORAD NOS1 NOS1AP NOSIP NOSTRIN NOTCH2P1 NOTUM NOX1 NOX3 NOXO1 NPAS2 NPAS3 NPAS4 NPC1 NPC2 NPDC1 NPFF NPHP1 NPHP4
NPHS1 NPL NPLOC4 NPM1P39 NPNT NPR3 NPSR1-AS1 NPTN NPY NQO1 NQO1-DT NR0B1 NR0B2 NR1D2 NR1H2 NR2C1 NR2E1 NR2F2-AS1 NR3C1P1 NR3C2 NR4A1 NR4A2 NR4A3 NRAV NRBF2
NRBP1 NRDC NRDE2 NRF1 NRG4 NRL NRN1L NRP1 NSA2 NSD2 NSFL1C NSMCE1 NSMCE1-DT NSMCE4A NSMF NSUN2 NSUN3 NSUN4 NT5C2 NT5C3B NT5DC2 NT5E NT5M NTAN1 NTHL1
NTN3 NTN4 NTNG2 NTPCR NUAK1 NUB1 NUBPL NUCB2 NUDT10 NUDT11 NUDT12 NUDT17 NUDT22 NUDT7 NUF2 NUMA1 NUMBL NUP107 NUP205 NUP210L NUP214 NUP43 NUP62 NUSAP1 NUTM2B
NUTM2B-AS1 NVL NXPH1 NXPH4 NYX OAT OBSL1 OCIAD2 OCLN OCRL ODAD1 ODAD2 ODAD4 ODR4 OFD1 OGA OGDH OGFOD1 OGFOD2 OGFOD3 OGFR OLA1 OLFM1 OLIG2 OPALIN
OPCML OPRPN OPTN OR10V2P OR13J1 OR14J1 OR1E2 OR2Y1 OR4A1P OR4F15 OR4G3P OR5H2 OR5M2P OR5M7P OR6E1P OR7E2P OR9I1 OR9M1P ORAI2 ORC4 ORC5 ORMDL1 ORMDL3 OS9 OSBP2
OSBPL10 OSBPL10-AS1 OSBPL3 OSBPL5 OSBPL8 OSBPL9 OSGIN2 OSTCP1 OSTM1 OTOP3 OTUD3 OTUD4 OTUD7B OTULIN-DT OVOL1 OVOL2 OXCT1 OXSM OXSR1 OXT P2RX2 P2RX4 P2RX7 P2RY6 P3H1
P4HA2 P4HTM PA2G4 PAAF1 PABPC1L PABPC4 PABPC4-AS1 PACRG PACS1 PACS2 PACSIN1 PACSIN2 PACSIN3 PADI2 PADI4 PAF1 PAFAH1B3 PAFAH2 PAGE2B PAGE3 PAGE4P1 PAH PAICS PALD1 PALM
PALS1 PAN2 PANK1 PANK1-AS1 PANK2 PAOX PAPSS2 PAQR4 PAQR5 PAQR9 PAQR9-AS1 PARAIL PARL PARN PARP1 PARP16 PARP6 PARP8 PARVB PARVG PATL2 PAWR PAX9 PAXBP1 PAXIP1
PBX1 PBXIP1 PC PCBD1 PCBP1-AS1 PCBP2 PCBP3 PCBP4 PCCA PCCB PCDH1 PCDH12 PCDH8 PCF11 PCGF6 PCID2 PCK1 PCLAF PCLO PCM1 PCMTD2 PCNX1 PCNX2 PCNX3 PCNX4-DT
PCP4 PCSK9 PCYOX1 PCYT1A PDCD10 PDCD11 PDCD2L PDCD5 PDCD6 PDCD6IPP2 PDCL3 PDE11A PDE1A PDE4B PDE4D PDE6B PDE6D PDE6G PDE7B-AS1 PDGFA PDGFB PDGFC PDGFD PDGFRL PDHB
PDIA2 PDIA6 PDK2 PDLIM1 PDLIM4 PDLIM7 PDPN PDPR PDXK PDZD2 PDZD9 PDZRN3-AS1 PEBP1 PECAM1 PELI3 PEMT PEPD PER1 PER2 PEX5 PFAS PFDN4P3 PFDN5 PFKFB2 PFKFB3
PFKM PFKP PGAM1 PGAM1P1 PGAM5 PGAP1 PGAP2 PGAP3 PGAP4 PGAP6 PGD PGLS PGM1 PGM3 PGM5 PGRMC1 PGS1 PHACTR2 PHACTR3 PHC1 PHC3 PHF11 PHF19 PHF21A PHF21B
PHF23 PHF3 PHF8 PHIP PHLDA3 PHLDB1 PHLDB2 PHLDB3 PHTF1 PHTF2 PHYKPL PI4KA PI4KB PIANP PICALM PICART1 PIDD1 PIEZO2 PIGB PIGC PIGL PIGN PIGP PIGQ PIGQP1
PIGS PIGT PIH1D2 PIK3C2A PIK3C2B PIK3CD PIK3R1 PIK3R5 PILRB PIN1 PINK1 PINK1-AS PINX1 PIP4K2B PIP4P1 PIP5K1A PIP5K1B PIP5KL1 PIRAT1 PIRT PISD PITPNA-AS1 PITPNM2 PITRM1 PITRM1-AS1
PITX2 PITX3 PIWIL1 PIWIL4-AS1 PKD1 PKD1L1 PKD1L2 PKM PKMYT1 PKNOX1 PKP2 PKP4 PLA2G2F PLA2G4B PLA2G4D PLA2G4E PLAAT1 PLAC8 PLAC9 PLAT PLAUR PLCD3 PLCG1 PLCH1 PLD1
PLD3 PLD4 PLD6 PLEC PLEKHA4 PLEKHA7 PLEKHB1 PLEKHG2 PLEKHG3 PLEKHG4 PLEKHH3 PLEKHM3 PLIN5 PLK2 PLK5 PLOD1 PLP1 PLPBP PLPP1 PLRG1 PLSCR2 PLSCR4 PLXDC1 PLXNA3 PLXNB1
PLXNB2 PLXNB3 PLXNC1 PLXNC1-AS1 PLXND1 PM20D1 PMEL PMEPA1 PMM1 PMS2 PMS2P4 PNKP PNLIPRP2 PNMA2 PNMA5 PNMA8A PNPLA3 PNPLA8 PNPO PNRC2 POC1A POC5 POFUT1 POFUT2 POFUT3
POGLUT1 POLA2 POLB POLD1 POLD2 POLE POLE4 POLI POLM POLR1A POLR1B POLR1E POLR2E POLR2I POLR2L POLR3C POLR3E POLR3F POLR3G POLR3K POLRMT POM121L2 POMT1 POP4 POP5
POPDC3 POR PORCN POU2F1 POU2F2 POU2F3 POU4F1 POU5F1P4 PPARA PPARGC1A PPARGC1B PPAT PPEF2 PPFIA1 PPFIA3 PPFIBP2 PPHLN1 PPIAP36 PPIAP45 PPIAP46 PPIC PPID PPIE PPIG PPIL3
PPIL4 PPIL6 PPIP5K2 PPM1D PPM1F PPM1H PPM1M PPME1 PPOX PPP1CB PPP1R12A PPP1R12B PPP1R13B PPP1R13L PPP1R14B PPP1R14B-AS1 PPP1R15A PPP1R16A PPP1R16B PPP1R1B PPP1R2 PPP1R21 PPP1R35 PPP1R35-AS1 PPP1R37
PPP1R3B PPP1R3E PPP1R9A PPP2CA PPP2R1B PPP2R3B PPP2R5B PPP2R5C PPP2R5D PPP4R1 PPP5C PPP6R1 PPP6R3 PPRC1 PPT1 PPT2 PPTC7 PQBP1 PRAF2 PRAME PRAME-AS PRAP1 PRCD PRCP PRDM15
PRDM16 PRDM2 PRDX1 PRDX2 PRDX6 PRELID3B PRELID3BP2 PREPL PRICKLE2-DT PRIMPOL PRKAA1 PRKAB1 PRKAR1A PRKAR2B PRKCB PRKCE PRKCH PRKCQ PRKCQ-AS1 PRKCZ PRKCZ-DT PRKG1 PRKG1-AS1 PRKN PRKRA
PRLR PRMT1 PRMT2 PRMT8 PROCR PRODH2 PROM1 PROP1 PROSER1 PROSER3 PROX1 PRPF18 PRPF31 PRPF39-DT PRPF4 PRPF40A PRPF8 PRPH PRPSAP2 PRR11 PRR14 PRR15 PRR27 PRR3 PRR36
PRR5 PRR5L PRRC1 PRRC2B PRRG2 PRRT1 PRRT4 PRRX2-AS1 PRSS16 PRSS27 PRSS29P PRSS36 PRSS38 PRSS3P3 PRTG PRTN3 PRXL2A PSAP PSD3 PSD4 PSEN1 PSEN2 PSG6 PSKH2 PSMA3-AS1
PSMA6 PSMB10 PSMB3 PSMB4 PSMB5 PSMB6 PSMB8 PSMB9 PSMC1 PSMC2 PSMC5 PSMD10 PSMD11 PSMD2 PSMD4 PSMD6 PSMD7 PSME1 PSME3 PSME4 PSMF1 PSPH PSPN PSRC1 PSTPIP1
PTAFR PTEN PTER PTGES2 PTGR2 PTK2B PTK6 PTMS PTP4A2 PTPA PTPN1 PTPN20 PTPN21 PTPN23 PTPN4 PTPRB PTPRK PTPRO PTPRU PUM1 PUM2 PUM3 PURG PUS7L PXN
PYCR1 PYCR3 PYGO2 PYM1 PZP QKI QPCT QSER1 QSOX1 QTGAL QTRT2 R3HCC1 R3HCC1L R3HDM1 RAB11B-AS1 RAB15 RAB1B RAB23 RAB25 RAB26 RAB27B RAB34 RAB38 RAB3C RAB3D
RAB40B RAB4A RAB4A-AS1 RAB4B RAB5B RAB5C RAB9A RABEP2 RABGAP1 RABGAP1L RABGAP1L-AS1 RABGGTA RAC1 RAD17 RAD23B RAD51B RAD52 RAD9A RAD9B RAE1 RAET1E-AS1 RAET1M RAF1 RAI14 RALA
RALB RALGDS RALY RAMAC RAMP2 RANBP17 RANGAP1 RAP2A RAP2C RAPGEF3 RAPGEFL1 RAPH1 RASAL1 RASAL2 RASAL3 RASEF RASGEF1A RASGEF1B RASSF1 RASSF4 RASSF6 RASSF8 RAVER2 RB1-DT RBBP5
RBBP7 RBFOX3 RBIS RBL1 RBL2 RBM18 RBM20 RBM24 RBM26 RBM3 RBM33 RBM34 RBM39 RBM4 RBM43 RBM45 RBM47 RBMS1 RBMS3-AS3 RBP2 RBPJ RC3H1 RC3H1-DT RCAN1 RCC2
RDH10-AS1 RDH13 RDH14 RDH5 RDM1 RDX RECQL4 RECQL5 REEP2 REEP5 RELA REM2 REPS1 RERE RERG RESF1 RETREG1-AS1 RETSAT REV1 REXO4 REXO5 RFC2 RFC4 RFC5 RFFL
RFNG RFPL2 RFPL3S RFTN1 RFX1 RFX2 RFX4 RGL1 RGS12 RGS17 RGS20 RGS5 RGS7 RGS9 RHBDD2 RHCE RHEX RHOBTB3 RHOT2 RHPN1-AS1 RIBC1 RIC8B RIF1 RIGI RIMOC1
RIN2 RIOK3 RIOX2 RIPK2 RIPK3 RIPOR1 RIPOR2 RIT1 RMP24 RMP24P1 RMST RN7SKP114 RN7SKP117 RN7SKP17 RN7SKP213 RN7SKP24 RN7SKP260 RN7SKP267 RN7SKP276 RN7SKP290 RN7SKP293 RN7SL104P RN7SL150P RN7SL153P RN7SL209P
RN7SL223P RN7SL233P RN7SL254P RN7SL266P RN7SL26P RN7SL273P RN7SL299P RN7SL342P RN7SL356P RN7SL371P RN7SL37P RN7SL416P RN7SL477P RN7SL484P RN7SL507P RN7SL516P RN7SL524P RN7SL553P RN7SL684P RN7SL687P RN7SL688P RN7SL736P RN7SL741P RN7SL749P RN7SL753P
RN7SL823P RN7SL869P RNA5SP111 RNA5SP155 RNA5SP158 RNA5SP18 RNA5SP236 RNA5SP257 RNA5SP283 RNA5SP293 RNA5SP379 RNA5SP382 RNA5SP383 RNA5SP441 RNA5SP46 RNA5SP492 RNA5SP493 RNA5SP510 RNA5SP52 RNA5SP57 RNA5SP75 RNASE9 RNASEL RNASET2 RNF121
RNF123 RNF126P1 RNF135 RNF139-DT RNF144B RNF14P3 RNF167 RNF182 RNF183 RNF186 RNF19A RNF207 RNF213 RNF213-AS1 RNF220 RNF222 RNF225 RNF31 RNF38 RNF40 RNF41 RNF43 RNF44 RNMT RNPEP
RNPEPL1 RNPS1 RNU1-103P RNU1-104P RNU1-44P RNU2-10P RNU2-40P RNU4-41P RNU4-60P RNU4-63P RNU4ATAC RNU4ATAC16P RNU5A-5P RNU5A-8P RNU5B-1 RNU5F-1 RNU6-1086P RNU6-1177P RNU6-1201P RNU6-1223P RNU6-1309P RNU6-170P RNU6-173P RNU6-231P RNU6-287P
RNU6-324P RNU6-363P RNU6-411P RNU6-430P RNU6-43P RNU6-45P RNU6-493P RNU6-497P RNU6-563P RNU6-574P RNU6-581P RNU6-597P RNU6-604P RNU6-632P RNU6-646P RNU6-668P RNU6-682P RNU6-7 RNU6-714P RNU6-722P RNU6-784P RNU6-78P RNU6-8 RNU6-844P RNU6-883P
RNU6-893P RNU6-92P RNU6-937P RNU6-960P RNU6ATAC12P RNU6ATAC38P RNU7-105P RNU7-143P RNU7-30P RNU7-54P RNU7-95P RNVU1-2 RNVU1-22 RNY3P12 RNY3P15 RO60 ROCK2 ROGDI RORA-AS1 ROSSALIND RP1 RP1L1 RPA3 RPF2 RPGR
RPGRIP1 RPH3AL RPL10 RPL12P3 RPL13 RPL13AP17 RPL13AP2 RPL13P5 RPL17P17 RPL17P36 RPL17P6 RPL18A RPL19P3 RPL21P119 RPL21P120 RPL21P122 RPL21P8 RPL22P3 RPL23A RPL23AP75 RPL24P3 RPL26L1 RPL26L1-AS1 RPL27 RPL28
RPL3 RPL31P19 RPL31P55 RPL31P63 RPL32P27 RPL32P3 RPL34P21 RPL34P31 RPL35AP17 RPL36 RPL36A RPL36A-HNRNPH2 RPL36P19 RPL37 RPL38 RPL3P9 RPL6 RPL7 RPL7AP39 RPL7AP43 RPL7L1P16 RPL7P24 RPL7P53 RPL8 RPL9P24
RPL9P30 RPLP0 RPP38 RPP38-DT RPRML RPS10P5 RPS12 RPS12P20 RPS16 RPS16P1 RPS16P7 RPS17P16 RPS17P6 RPS18 RPS18P10 RPS20 RPS21P7 RPS23P5 RPS24 RPS25 RPS26P46 RPS27AP1 RPS27AP9 RPS29P22 RPS4XP10
RPS6KA1 RPS6KB1 RPS7 RPS7P5 RPSAP31 RPSAP62 RPSAP64 RRAGA RRAS RREB1 RRM1 RRM2B RRP12 RSL24D1 RSPH1 RSPH1-DT RSPH4A RSPH6A RSPH9 RSRC2 RTBDN RTEL1 RTEL1-TNFRSF6B RTF1 RTKN
RTL5 RTL8A RTL9 RTN2 RTN3 RTN4 RTN4R RTN4RL1 RTN4RL1-AS1 RTP1 RTTN RUBCN RUFY1 RUFY3 RUNDC3A RUNX1T1 RUNX2 RUSF1 RWDD2B RXRA RYR2 RYR3 S100A1 S100A13 S100A16
S100A4 S100A6 SACK1E SACK1H SACS SAFB2 SAMD11 SAMD12 SAMD3 SAMD4A SAMD4B SAMTOR SAR1A SARAF SARNP SARS2 SART3 SASH1 SATB1 SAXO4 SAXO5 SBF2 SBF2-AS1 SBK1 SBNO1
SCAF11 SCAMP1 SCAMP1-AS1 SCAMP2 SCAMP5 SCAPER SCARB1 SCARNA13 SCARNA16 SCARNA18B SCEL-AS1 SCFD1 SCGB1D2 SCGB3A1 SCN3B SCN7A SCN8A SCN9A SCOC SCP2 SCPEP1 SCRN3 SCUBE1 SCUBE1-AS1 SCYL1
SCYL3 SDC2 SDC3 SDCBP2 SDCBP2-AS1 SDF2 SDHA SDHAP3 SDHC SDK1 SDK2-AS1 SEC13 SEC14L1 SEC14L6 SEC22A SEC22B SEC23B SEC23IP SEC24D SEC31A SEC62 SECISBP2L SECTM1 SEH1L SEL1L3
SELENBP1 SELENOF SELENOM SEMA3A SEMA3B SEMA3C SEMA3G SEMA4A SEMA4B SEMA4C SEMA4D SEMA4G SEMA5B SEMA6A SENP1 SENP3 SENP8 SEPTIN1 SEPTIN11 SEPTIN2 SEPTIN4-AS1 SEPTIN5 SEPTIN7 SEPTIN7P6 SEPTIN8
SEPTIN9 SERAC1 SERF2 SERGEF SERINC4 SERP1 SERPINA1 SERPINA13P SERPINA4 SERPINA5 SERPINA7 SERPINB1 SERPINB6 SERPINB8 SERPINF1 SERPINI1 SERTAD3 SESN1 SESTD1 SET SETD1A SETDB1 SETX SF3A2 SF3A3
SF3B3 SF3B5 SFI1 SFR1 SFRP1 SFT2D2 SFTA1P SFXN4 SGCA SGPP2 SGSH SGSM2 SGTA SH2B1 SH2B2 SH2D1A SH2D4A SH2D5 SH3BGR SH3BP1 SH3BP2 SH3BP4 SH3BP5 SH3D19 SH3GL1
SH3GLB1 SH3GLB2 SH3KBP1 SH3RF1 SH3TC1 SHISA3 SHISAL2B SHKBP1 SHLD1 SHLD2 SHMT1 SHMT2 SHROOM3 SHTN1 SIGIRR SIGLEC1 SIGLEC7 SIK3 SIKE1 SIL1 SIM1 SIN3A SINHCAF SIPA1L1 SIPA1L3
SIRAL2 SIRT1 SIRT2 SIRT6 SKA2 SKA3 SKAP2 SKI SKIC2 SKIDA1 SKP1 SKP2 SLA SLA2 SLAIN2 SLC11A2 SLC12A6 SLC13A4 SLC14A1 SLC16A1 SLC16A2 SLC16A3 SLC16A6 SLC16A9 SLC17A2
SLC17A7 SLC19A1 SLC19A2 SLC1A3 SLC20A2 SLC22A23 SLC24A1 SLC25A10 SLC25A11 SLC25A19 SLC25A1P5 SLC25A21 SLC25A23 SLC25A25 SLC25A28 SLC25A3 SLC25A30 SLC25A34 SLC25A37 SLC25A4 SLC25A51 SLC26A11 SLC26A4 SLC27A1 SLC27A4
SLC27A5 SLC27A6 SLC29A1 SLC29A2 SLC2A12 SLC2A13 SLC2A2 SLC2A4 SLC2A5 SLC30A10 SLC31A2 SLC33A1 SLC35A3 SLC35A4 SLC35A5 SLC35C1 SLC35D1 SLC35D3 SLC35D4 SLC35E1 SLC35E4 SLC35F4 SLC36A3 SLC36A4 SLC37A3
SLC37A4 SLC38A10 SLC38A11 SLC38A2 SLC38A5 SLC38A7 SLC38A8 SLC39A13 SLC39A2 SLC39A3 SLC39A6 SLC39A8 SLC41A1 SLC44A1 SLC44A2 SLC44A3 SLC45A4 SLC46A1 SLC47A1 SLC47A1P1 SLC48A1 SLC4A1AP SLC4A3 SLC4A8 SLC50A1
SLC52A3 SLC5A12 SLC5A4-AS1 SLC5A5 SLC5A6 SLC5A9 SLC60A1 SLC60A2 SLC60A2-DT SLC66A2 SLC67A1-AS SLC68A1 SLC6A1 SLC6A11 SLC6A13 SLC6A16 SLC6A2 SLC6A4 SLC6A8 SLC6A9 SLC71A2 SLC75A1 SLC7A10 SLC7A6OS SLC7A7
SLC8A2 SLC9A1 SLC9A6 SLC9B1 SLCO2B1 SLCO4C1 SLCO5A1 SLCO5A1-AS1 SLFN5 SLK SLX9 SMAD1 SMAD2 SMAD3 SMAD4 SMAD7 SMARCA1 SMARCA2 SMARCA4 SMARCC2 SMARCD1 SMARCD2 SMARCD3 SMC1A SMG6
SMG7 SMG7-AS1 SMG8 SMG9 SMIM10L1 SMIM12 SMIM13 SMIM14 SMIM14-DT SMIM2-AS1 SMIM20 SMIM31 SMIM36 SMIM5 SMNDC1 SMNP SMO SMOC1 SMPD2 SMPD4P1 SMPDL3A SMPDL3B SMTN SMYD3 SNAP23P1
SNAP47 SNAPC3 SNAPIN SNCA SNCA-AS1 SNCAIP SND1 SNF8 SNHG12 SNHG20 SNHG25 SNHG29 SNHG35 SNHG5 SNHG8 SNORA10 SNORA13 SNORA16A SNORA17B SNORA21B SNORA24 SNORA28 SNORA29 SNORA33 SNORA44
SNORA56 SNORA5A SNORA5C SNORA63B SNORA68B SNORA80C SNORD104 SNORD118 SNORD125 SNORD15B SNORD2 SNORD3J SNORD42B SNORD50B SNORD54 SNORD63 SNRNP25 SNRNP35 SNRNP48 SNRNP70 SNRPA SNRPC SNRPD3 SNRPGP20 SNTB1
SNUPN SNX10 SNX12 SNX16 SNX17 SNX19 SNX2 SNX24 SNX25 SNX29 SNX5 SNX6 SOCS5P2 SOCS6 SOD2 SON SORBS2 SOS1 SOS2 SOWAHD SOX10 SOX2 SOX2-OT SOX30 SOX8
SOX9-AS1 SP1 SP140 SP2 SPAG1 SPAG4 SPAG5 SPAG8 SPAG9 SPARC SPARCL1 SPATA17 SPATA24 SPATA2L SPATA3 SPATA4 SPATC1L SPATS2L SPDYE4 SPECC1 SPECC1-DT SPEF2 SPEG SPG11 SPICE1
SPINK1 SPIRE1 SPIRE2 SPMIP6 SPNS1 SPON2 SPOP SPOUT1 SPPL2B SPRED2 SPRED3 SPRR1B SPRR2E SPRTN SPRY1 SPRYD7 SPSB1 SPTAN1 SPTBN1 SPTBN2 SPTBN4 SPTLC3 SQSTM1 SRC SRCAP
SRCIN1 SREBF1 SREK1 SRI SRM SRP19 SRP9 SRPK2 SRPRA SRRM1 SRRM2 SRRM3 SRRM5 SRRT SRSF1 SRSF11 SRSF4 SRSF5 SRSF6 SRSF9 SRXN1 SS18L2 SSB SSBL3P SSBP1
SSBP2 SSBP3 SSBP4 SSC4D SSH1 SSPN SSPN-AS1 SSR4P1 SSTR2 SSX2IP ST3GAL1 ST3GAL4 ST3GAL6 ST6GALNAC2 ST6GALNAC6 ST7L ST8SIA5-DT STAB1 STAG2 STAG3 STAG3L4 STAG3L5P STAM STAM-DT STAMBPL1
STAR STARD13 STARD4 STARD4-AS1 STAT2 STAT3 STAT4 STAT5A STAT5B STAT6 STAU2 STC2 STEAP1 STING1 STK11IP STK17A STK17B STK32A STK32C STK33 STK36 STK38 STK40 STMN1 STMN3
STN1 STOX1 STPG1 STRA6 STRADA STRAP STRBP STRIP1 STRN4 STT3A STUM STX11 STX16 STX16-NPEPL1 STX17 STX18-IT1 STX4 STX6 STX7 STX8 STXBP3 STXBP4 STXBP5-AS1 STXBP5L STYK1
STYX SUCO SUFU SUGP1 SUGT1 SUGT1-DT SUGT1P1 SUGT1P3 SUGT1P4-STRA6LP SUGT1P4-STRA6LP-CCDC180 SULF1 SULF2 SULT1A1 SULT1C2 SULT1C3 SULT4A1 SULT6B1 SUN2 SUPT5H SUPT7L SUSD4 SVIL SWI5 SWSAP1 SYBU
SYCE1L SYCE2 SYCE3 SYDE2 SYF2 SYMPK SYN2 SYN3 SYNC SYNE1 SYNGAP1 SYNGR2 SYNGR3 SYNJ2 SYNJ2-IT1 SYNM SYNPO2L-AS1 SYNPR-AS1 SYPL1P2 SYT12 SYT14 SYT16 SYT17 SYT7 SYT9
SYTL1 SYTL4 SZT2 TAAR8 TAB1 TAB3 TACC1 TACC2 TACC3 TACO1 TADA2A TAF12 TAF1D TAF3 TAF4 TAF5L TAF9 TAF9B TAFA1 TAFA2 TAGAP-AS1 TALDO1 TANC1 TAOK2 TAOK3
TAPT1 TARDBP TARS1 TARS2 TARS3 TAS2R3 TAS2R39 TASOR2 TATDN2 TATDN3 TBC1D1 TBC1D10A TBC1D10B TBC1D19 TBC1D2 TBC1D22A TBC1D22B TBC1D28 TBC1D2B TBC1D30 TBC1D32 TBC1D9 TBCB TBCCD1 TBCD
TBCK TBK1 TBKBP1 TBL1XR1 TBL3 TBR1 TBX18 TBX4 TBX6 TC2N TCAIM TCEA2 TCEANC2 TCF12 TCF19 TCF3 TCF4 TCF7L2 TCHP TCIRG1 TCP1 TDG TDP1 TDRKH TEC
TECPR1 TECPR2 TEDC1 TEDC2-AS1 TEKT5 TENT4A TENT5C TEP1 TESK1 TEX2 TEX261 TEX38 TEX41 TFDP1 TFPI2 TFPT TFRC TGFB1 TGIF1 TGILR TGS1 THAP1 THAP10 THAP2 THAP5
THAP7 THAP7-AS1 THBS1 THBS3 THEM4 THOC1 THRA THRB THSD4 THTPA THUMPD3-AS1 TIA1 TIAL1 TIAM1 TIAM2 TIE1 TIGD1 TIGD6 TIMM10 TIMM13 TIMM17B TIMM29 TIMM44 TIMP2 TIMP3
TINAGL1 TIPARP TIPE1 TIPE2 TIPRL TJP1 TJP3 TK2 TLCD2 TLCD4 TLCD4-RWDD3 TLCD5 TLDC2 TLE3 TLE4 TLE5 TLK1 TLN1 TLN2-AS2 TLX3 TM2D1 TM7SF3 TM9SF1 TM9SF3 TM9SF4
TMA7B TMBIM6 TMC4 TMC5 TMCC2 TMCC3 TMCO2 TMED1 TMED10 TMED2 TMEFF2 TMEM100 TMEM101 TMEM102 TMEM106B TMEM106C TMEM108 TMEM11 TMEM116 TMEM123 TMEM123-DT TMEM127 TMEM129 TMEM130 TMEM138
TMEM145 TMEM150B TMEM150C TMEM161B TMEM163 TMEM165 TMEM174 TMEM179B TMEM18 TMEM18-DT TMEM186 TMEM198B TMEM200C TMEM204 TMEM205 TMEM214 TMEM217 TMEM222 TMEM230 TMEM233 TMEM234 TMEM235 TMEM237 TMEM238 TMEM245
TMEM248 TMEM260 TMEM263 TMEM263-DT TMEM266 TMEM269 TMEM272 TMEM33 TMEM35B TMEM39A TMEM41A TMEM50B TMEM51-AS2 TMEM52 TMEM53 TMEM54 TMEM59 TMEM62 TMEM63A TMEM63B TMEM68 TMEM69 TMEM71 TMEM78 TMEM79
TMEM82 TMEM86A TMEM8B TMEM9 TMEM91 TMEM95 TMLHE TMOD2 TMPO-AS1 TMPRSS4 TMSB15B TMSB4XP4 TMT1A TMTC1 TMX3 TNFAIP3 TNFRSF10A TNFRSF10A-DT TNFRSF10B TNFRSF13C TNFRSF1A TNFRSF21 TNFRSF8 TNFSF13 TNIK
TNIP1 TNKS TNKS2-DT TNN TNNC1 TNNI1 TNNT2 TNNT3 TNPO1 TNPO2 TNRC6A TNRC6C TNRC6C-AS1 TNS1 TNS2 TNS2-AS1 TNS4 TNXB TOB1-AS1 TOB2 TOM1L1 TOM1L2 TOMM40L TOMM70 TOP2A
TOP3B TOR1AIP1 TOR3A TOR4A TOX3 TP53 TP53BP1 TP53BP2 TP53I11 TP53I13 TP53TG5 TP73 TPCN1 TPD52L1 TPD52L2 TPM1 TPM3 TPM4 TPR TPRA1 TPRN TPST1 TPST2 TPST2P1 TPTE2-AS1
TRABD TRADD TRAF3IP3 TRAF4 TRAFD1 TRAIP TRAJ31 TRAJ41 TRAJ42 TRAJ44 TRAJ46 TRAJ47 TRAJ58 TRAPPC10 TRAPPC11 TRAPPC2 TRAPPC3 TRAPPC4 TRAPPC5 TRAPPC9 TRAV9-2 TRBV26OR9-2 TRBV29-1 TRDJ1 TRDMT1
TRDN TRERF1 TREX1 TREX2 TRIB1 TRIM15 TRIM16 TRIM24 TRIM25 TRIM29 TRIM37 TRIM39 TRIM41 TRIM45 TRIM56 TRIM59 TRIM59-IFT80 TRIM66 TRIM69 TRIM7 TRIM8 TRIML1 TRIO TRIP10 TRIP4
TRMO TRMT10B TRMT11 TRMT44 TRMT6 TRMT61B TRMU TRNAU1AP TRPC4 TRPC7 TRPM3 TRPS1 TRPV6 TRUB1 TSACC TSC22D1 TSC22D1-AS1 TSC22D2 TSC22D3 TSEN34 TSGA10 TSHR TSKU TSLIG3B TSLIG3C
TSNARE1 TSNAXIP1 TSPAN1 TSPAN10 TSPAN14 TSPAN15 TSPAN18 TSPAN2 TSPAN31 TSPAN33 TSPAN4 TSPAN6 TSPEAR-AS1 TSR3 TSSK3 TSSK4 TSSK5P TSTD1 TSTD2 TTC17 TTC19 TTC23 TTC23-AS1 TTC23L TTC23L-AS1
TTC27 TTC28-AS1 TTC29 TTC3 TTC32 TTC41P TTC7A TTC7B TTC9 TTC9-DT TTI2 TTLL1 TTLL12 TTLL13 TTLL3 TTLL5 TTYH1 TTYH2 TUBA1A TUBAP10 TUBB2B TUBB8 TUBB8P6 TUBGCP3 TUBGCP4
TUBGCP6 TUFM TUFT1 TUNAR TUT4 TWF1 TWF2 TXLNB TXN TXN2 TXNDC12 TXNDC17 TXNIP TXNL4B TXNRD1 TYSND1 TYW1 TYW5 TZMP1 U47924.1 U7 UAP1 UBA1 UBA2 UBA5
UBA7 UBAC1 UBAC2 UBAC2-AS1 UBAP1L UBAP2 UBB UBC UBE2B UBE2D3 UBE2E1 UBE2F UBE2G2 UBE2H UBE2I UBE2J1 UBE2L5 UBE2O UBE2Q2P1 UBE2U UBE2V2 UBE3C UBE3D UBFD1 UBL3
UBL5 UBL5P4 UBL7 UBN1 UBN2 UBR1 UBR4 UBTFL10 UBXN11 UBXN6 UCHL5 UCKL1 UCN3 UCP2 UFC1 UFSP2 UIMC1 ULK2 ULK3 UNC5A UNC5B-AS1 UNC5CL UNC93B1 UNK UPF1
UPK1A UPRT UQCC5 UQCC6 UQCR10 UQCRC1 UQCRC2 UQCRFS1-DT UQCRQ URGCP URI1 URM1 UROD USE1 USF3 USHBP1 USP11 USP14 USP15 USP19 USP2 USP20 USP21 USP22 USP24
USP3-AS1 USP30 USP32 USP36 USP4 USP44 USP45 USP47 USP48 USP53 USP54 USP6NL USP7 USP7-AS1 USP8 USP9X UTP11 UTP15 UTP18 UTP25 UTP4 UTP6 UTRN VAC14 VAMP1
VAMP4 VANGL1 VARS1 VASH1 VAT1L VAV1 VCAN VCF1 VCL VCPIP1 VDAC1 VDAC3 VDR VEGFA VEZT VGLL4 VHRT VIL1 VIPR1 VMAC VPS11 VPS13B VPS13B-DT VPS13C VPS13D
VPS25 VPS26C VPS29 VPS33A VPS35L VPS37C VPS45 VPS50 VPS51 VPS72 VPS8 VPS9D1 VRK3 VSIG1 VSIG10 VSIR VTI1A VTI1B VWA2 VWA5B2 VWA7 VWDE VWFP1 WASF2 WBP11
WBP4 WDFY4 WDR1 WDR11 WDR11-DT WDR24 WDR27 WDR35-DT WDR36 WDR37 WDR45B WDR48 WDR49 WDR53P1 WDR59 WDR5B WDR6 WDR62 WDR64 WDR70 WDR73 WDR74 WDR77 WDR81 WDR89
WDR90 WEE1 WEE2-AS1 WFS1 WHAMM WIPF2 WIPF3 WLS WNT1 WNT11 WNT5A WNT7B WRAP53 WSCD1 WSCD2 WTAP WWC1 WWC2-AS2 WWP2 WWTR1 XIAP XIST XKR6 XKR9 XNDC1N
XPC XPNPEP1 XPNPEP3 XPO6 XPR1 XRCC5 XYLT2 YAF2 YARS1 YARS2 YBEY YBX1 YES1 YIPF2 YIPF4 YIPF5 YIPF6 YJU2 YLPM1 YME1L1 YRDCP3 YTHDF3P1 YWHAH YWHAQP9 Y_RNA
Z73495.1 Z93403.1 Z95331.1 Z98749.1 ZAP70 ZBBX ZBED3 ZBED3-AS1 ZBED6 ZBTB1 ZBTB16 ZBTB17 ZBTB20 ZBTB20-AS4 ZBTB25 ZBTB32 ZBTB35 ZBTB40 ZBTB43 ZBTB45 ZBTB8B ZC2HC1C ZC3H10 ZC3H12A ZC3H12C
ZC3H13 ZC3H4 ZC3H6 ZC3HAV1 ZCCHC2 ZCCHC4 ZCCHC8 ZCWPW1 ZDHHC1 ZDHHC11 ZDHHC12 ZDHHC14 ZDHHC16 ZDHHC20P1 ZDHHC3 ZDHHC5 ZDHHC6 ZDHHC8 ZEB1 ZEB1-AS1 ZER1 ZFAND1 ZFAND4 ZFAND6 ZFAT
ZFC3H1 ZFHX2 ZFP36L1 ZFP36L2 ZFP64 ZFTRAF1 ZFX ZFYVE1 ZFYVE21 ZFYVE27 ZFYVE28 ZFYVE9 ZGLP1 ZHX1 ZHX1-C8orf76 ZHX2 ZIC2 ZIC4 ZKSCAN1 ZKSCAN2 ZMPSTE24 ZMYM1 ZMYM2 ZMYM4 ZMYND10
ZMYND11 ZMYND19 ZNF100 ZNF136 ZNF142 ZNF143 ZNF155 ZNF181 ZNF184 ZNF20 ZNF205 ZNF211 ZNF213 ZNF213-AS1 ZNF217 ZNF223 ZNF224 ZNF225 ZNF225-AS1 ZNF227 ZNF232 ZNF235 ZNF236 ZNF251 ZNF260
ZNF263 ZNF276 ZNF280B ZNF280D ZNF283 ZNF284 ZNF286A ZNF286B ZNF3 ZNF302 ZNF318 ZNF319 ZNF321P ZNF331 ZNF337 ZNF337-AS1 ZNF343 ZNF345 ZNF346 ZNF365 ZNF37BP ZNF384 ZNF385D ZNF398 ZNF418
ZNF420 ZNF431 ZNF433-AS1 ZNF44 ZNF442 ZNF445 ZNF45 ZNF461 ZNF462 ZNF483 ZNF500 ZNF503-AS2 ZNF511 ZNF529 ZNF530 ZNF532 ZNF544 ZNF546 ZNF564 ZNF566-AS1 ZNF567 ZNF568 ZNF569 ZNF56P ZNF570
ZNF574 ZNF576 ZNF579 ZNF580 ZNF581 ZNF585A ZNF585B ZNF597 ZNF598 ZNF607 ZNF609 ZNF616 ZNF629 ZNF638 ZNF641 ZNF652-AS1 ZNF655 ZNF674 ZNF675 ZNF680 ZNF684 ZNF687 ZNF689 ZNF706 ZNF709
ZNF710 ZNF721 ZNF724 ZNF736 ZNF747-DT ZNF75A ZNF75D ZNF771 ZNF773 ZNF774 ZNF775-AS1 ZNF776 ZNF780A ZNF790 ZNF793 ZNF800 ZNF804B ZNF808 ZNF821 ZNF823 ZNF83 ZNF830 ZNF836 ZNF84 ZNF84-DT
ZNF843 ZNF85 ZNF879 ZNG1A ZNG1E ZNHIT6 ZRANB1 ZRANB2 ZRANB2-DT ZRANB3 ZRSR2 ZSCAN12 ZSCAN18 ZSCAN2 ZSCAN20 ZSCAN29 ZSCAN32 ZSCAN5A ZSCAN5A-AS1 ZSWIM7 ZSWIM9 ZZZ3
